Organism: Rattus norvegicus
Source: Rat Genome Database disease ontology annotations
Evidence codes: ISO sequence orthology

Genes annotated directly (1):
- Atp2a2 (ATPase sarcoplasmic/endoplasmic reticulum Ca2+ transporting 2): ISO from OMIM; ISO from ClinVar PMID:11244492

Disease: acrokeratosis verruciformis
A keratosis that has material basis in mutations in the ATP2A2 gene.
Identifier: DOID:0050606
Synonyms: acrokeratosis verruciformis of Hopf; AKV; Hopf acrokeratosis verruciformis; Hopf disease
Parent terms: is a autosomal dominant disease; is a keratosis
